Gene set: Asymmetric crying face association
Species: Homo sapiens
Database: Enrichr library DisGeNET
Set type: genes associated with a disease
Resource: https://www.disgenet.org

Genes (15):
AR, ARVCF, CASP3, CMA1, COL11A2, COMT, EYA1, GP1BB, HIRA, JMJD1C, PARP1, RREB1, SEC24C, TBX1, UFD1
